Organism: Homo sapiens
Source: BloodGen3 blood transcription modules
Method: co-expression across 16 blood transcriptome conditions

Genes (48):
TSLIG3C, LRCH3, TM9SF1, HS.192784, NR1H3, LZIC, TRIM5, RPS29, LOC644310, RRBP1, DHX35, EEF1B2, FIP1L1, DHX8, SNRPD3, CCDC43, CCDC32, DNAJC17, CTRL, RHBDF2, TSC2, SEC24B, ARMC6, FDPS, PSAT1,
ZNF576, ANAPC15, LAMC1, TIGAR, NUCKS1, VOPP1, PTTG2, ATG12, GTF3C2, TEDC1, PSMD13, MED26, CEPT1, ALPG, CNGB1, JMJD6, PRAMEF5, LOC130074, LOC643035, PTPRA, TOM1L2, KIAA0586, GET4

Module: M16.46
Module aggregate: A26
